Compound: Dicamba
Species: Homo sapiens
Database: Probes & Drugs

Targets (4):
- HSD17B10 (hydroxysteroid 17-beta dehydrogenase 10): biochemical pActivity 4.5
- KDM4E (lysine demethylase 4E): biochemical pActivity 4.7
- FFP: biochemical pActivity 5.15
- ALDH1A1 (aldehyde dehydrogenase 1 family member A1): biochemical pActivity 4.4
